glucuronoside transport
Canis lupus familiaris, Gene Ontology annotations

The directed movement of glucuronosides into, out of or within a cell, or between cells, by means of some agent such as a transporter or pore. Glucuronosides are any compound formed by combination of glycosidic linkage of a hydroxy compound (e.g. an alcohol or a saccharide) with the anomeric carbon atom of glucuronate.

Identifier: GO:0015779
Synonyms: glucuronide transport
Parent terms: is a glycoside transport
Aspect: biological process
Evidence codes: IEA electronic annotation

Genes annotated directly (1):
- ABCC3 (ATP binding cassette subfamily C member 3): involved in, IEA
